Organism: Homo sapiens
Source: miEAA, NPInter mature

microRNAs (4):
hsa-miR-1299, hsa-miR-1226-3p, hsa-miR-376c-3p, hsa-miR-7-2-3p

microRNA set: EHHADH
